Organism: Homo sapiens
Source: Harmonizome dataset GeneSigDB Published Gene Signatures
Set type: PubMedID
Association: gene-PubMedID associations by PubMedID of publication reporting gene signature
Measurement: association by data aggregation

Genes (41):
- GTPBP10 (GTP binding protein 10)
- COA4 (cytochrome c oxidase assembly factor 4 homolog)
- MRPL41 (mitochondrial ribosomal protein L41)
- IMMP1L (inner mitochondrial membrane peptidase subunit 1)
- USP15 (ubiquitin specific peptidase 15)
- SRSF7 (serine and arginine rich splicing factor 7)
- ALG5 (ALG5 dolichyl-phosphate beta-glucosyltransferase)
- PDCD10 (programmed cell death 10)
- ISCA1 (iron-sulfur cluster assembly 1)
- OSTC (oligosaccharyltransferase complex non-catalytic subunit)
- SNORD50B (small nucleolar RNA, C/D box 50B)
- RNF7 (ring finger protein 7)
- DMAC2L (distal membrane arm assembly component 2 like)
- EIF3B (eukaryotic translation initiation factor 3 subunit B)
- ATP5MF (ATP synthase membrane subunit f)
- NACA (nascent polypeptide associated complex subunit alpha)
- RMDN1 (regulator of microtubule dynamics 1)
- CCDC138 (coiled-coil domain containing 138)
- RBIS (ribosomal biogenesis factor)
- DNAJC19 (DnaJ heat shock protein family (Hsp40) member C19)
- TMEM141 (transmembrane protein 141)
- CCNL1 (cyclin L1)
- UBL5 (ubiquitin like 5)
- PDCD5 (programmed cell death 5)
- DCTPP1 (dCTP pyrophosphatase 1)
- WDR53 (WD repeat domain 53)
- MRPL42 (mitochondrial ribosomal protein L42)
- GART (phosphoribosylglycinamide formyltransferase, phosphoribosylglycinamide synthetase, phosphoribosylaminoimidazole synthetase)
- LSM3 (LSM3 homolog, U6 small nuclear RNA and mRNA degradation associated)
- MRPL54 (mitochondrial ribosomal protein L54)
- CMC1 (C-X9-C motif containing 1)
- PRPF39 (pre-mRNA processing factor 39)
- ASTE1 (asteroid structure-specific endonuclease 1)
- TYW5 (tRNA-yW synthesizing protein 5)
- COMMD6 (COMM domain containing 6)
- NDUFA2 (NADH:ubiquinone oxidoreductase subunit A2)
- FNTB (farnesyltransferase, CAAX box, subunit beta)
- MRPL47 (mitochondrial ribosomal protein L47)
- PRP4K (pre-mRNA processing factor kinase PRP4K)
- MRPS23 (mitochondrial ribosomal protein S23)
- NUP37 (nucleoporin 37)

Gene set: 19190339-Table1b
Study: PMID:19190339
Link: http://genesigdb.org/genesigdb/signaturedetail.jsp?signatureId=19190339-Table1b
